microRNA set: SLC6A8
Species: Homo sapiens
Database: miEAA, NPInter precursor

microRNAs (2):
hsa-mir-196a-2, hsa-mir-320a
